GO term: negative regulation of protein-containing complex assembly
Species: Homo sapiens
Database: Gene Ontology annotations
Description: Any process that stops, prevents, or reduces the frequency, rate or extent of protein complex assembly.
Identifier: GO:0031333
Synonyms: down regulation of protein complex assembly; down-regulation of protein complex assembly; downregulation of protein complex assembly
Parent terms: is a regulation of protein-containing complex assembly; is a negative regulation of cellular component organization
Regulates: negatively regulates protein-containing complex assembly
Child terms with annotated genes: negative regulation of RNA polymerase II transcription preinitiation complex assembly (4); negative regulation of protein polymerization (54); negative regulation of protein oligomerization (4); negative regulation of integrin activation (3); negative regulation of SNARE complex assembly (2); negative regulation of AIM2 inflammasome complex assembly (3); negative regulation of non-canonical inflammasome complex assembly (1); negative regulation of NLRP3 inflammasome complex assembly (19); negative regulation of formation of translation preinitiation complex (4); negative regulation of death-inducing signaling complex assembly (1); negative regulation of VCP-NPL4-UFD1 AAA ATPase complex assembly (1); negative regulation of Wnt-Frizzled-LRP5/6 complex assembly (1); negative regulation of shelterin complex assembly (1); negative regulation of beta-catenin-TCF complex assembly (2); negative regulation of apoptosome assembly (1)
Aspect: biological process
Evidence codes: IDA direct assay; IEA electronic annotation; IMP mutant phenotype; IPI physical interaction; ISS sequence or structural similarity; TAS traceable author statement

Genes annotated directly (32):
- ULK1 (unc-51 like autophagy activating kinase 1): involved in, IDA (has input FLCN; has input FNIP2; has input GABARAP) PMID:25126726
- TMC8 (transmembrane channel like 8): involved in, IDA (has input tumor necrosis factor receptor superfamily complex) PMID:23429285
- HSPA5 (heat shock protein family A (Hsp70) member 5): involved in, ISS
- TFIP11 (tuftelin interacting protein 11): involved in, IDA (has input DNA ligase IV complex) PMID:17389648
- CDC42 (cell division cycle 42): involved in, IPI with CDC42EP5 PMID:11584266
- DDX3X (DEAD-box helicase 3 X-linked): involved in, IDA PMID:17667941
- NOP53 (NOP53 ribosome biogenesis factor): involved in, IMP PMID:25956029
- PEX5 (peroxisomal biogenesis factor 5): involved in, IDA PMID:21976670
- OPRD1 (opioid receptor delta 1): involved in, IDA (has input SNCA; part of cellular response to hypoxia) PMID:24613828
- RAF1 (Raf-1 proto-oncogene, serine/threonine kinase): involved in, IDA PMID:19667065
- CRYAB (crystallin alpha B): involved in, IDA (has input APP; has output ComplexPortal:CPX-1180) PMID:23106396
- IFT54 (intraflagellar transport 54): involved in, IMP PMID:22079989
- SRC (SRC proto-oncogene, non-receptor tyrosine kinase): involved in, IMP (has input BAX complex) PMID:19767770
- SOST (sclerostin): involved in, IDA PMID:15908424
- IAPP (islet amyloid polypeptide): involved in, TAS (has input APP; has output ComplexPortal:CPX-1134; has input APP; has output ComplexPortal:CPX-1180) PMID:22500019
- PYDC5 (pyrin domain containing 5): involved in, IDA PMID:24531343
- AIDA (axin interactor, dorsalization associated): involved in, ISS (has input UniProtKB:O35625); IEA
- CLU (clusterin): involved in, IMP (has output BAK complex) PMID:16113678; IDA (has input APP; happens during protein-containing complex assembly; causally upstream of amyloid fibril formation; has output ComplexPortal:CPX-1180) PMID:22179788; IDA (has input APP; has output ComplexPortal:CPX-1180) PMID:23106396
- LAMP2 (lysosome associated membrane protein 2): involved in, IDA (occurs in dopaminergic neuron; occurs in adult organism; occurs in substantia nigra pars compacta; has input SNCA) PMID:26203154
- SVIP (small VCP interacting protein): involved in, IMP (has input Derlin-1 retrotranslocation complex) PMID:17872946
- STXBP1 (syntaxin binding protein 1): involved in, IEA
- SORL1 (sortilin related receptor 1): involved in, IMP PMID:21989385
- ISL1 (ISL LIM homeobox 1): involved in, ISS; IEA
- GSK3B (glycogen synthase kinase 3 beta): involved in, IMP PMID:16188939
- CTNNBIP1 (catenin beta interacting protein 1): involved in, IDA (part of negative regulation of transcription by RNA polymerase II; part of negative regulation of canonical Wnt signaling pathway) PMID:11751639
- CRBN (cereblon): involved in, IEA
- PRKCZ (protein kinase C zeta): involved in, IMP PMID:15069075
- HSF1 (heat shock transcription factor 1): involved in, IMP (has input XRCC6; has input XRCC5) PMID:26359349
- RIOK3 (RIO kinase 3): involved in, IDA PMID:25865883
- HDAC6 (histone deacetylase 6): involved in, IMP (has input MAPT) PMID:23962722
- EP300 (EP300 lysine acetyltransferase): involved in, IDA (has input MAPT) PMID:23962722
- LCMT1 (leucine carboxyl methyltransferase 1): acts upstream of or within, IMP PMID:17724024

Further genes annotated to more specific terms (97):
- PYDC2 (pyrin domain containing 2)
- MAP2 (microtubule associated protein 2)
- SYNCRIP (synaptotagmin binding cytoplasmic RNA interacting protein)
- FBXL2 (F-box and leucine rich repeat protein 2)
- TBCD (tubulin folding cofactor D)
- MIR214 (microRNA 214)
- ARFGEF1 (ARF guanine nucleotide exchange factor 1)
- JAM3 (junctional adhesion molecule 3)
- TREM2 (triggering receptor expressed on myeloid cells 2)
- MEFV (MEFV innate immunity regulator, pyrin)
- CAPG (capping actin protein, gelsolin like)
- EPRS1 (glutamyl-prolyl-tRNA synthetase 1)
- DACT1 (dishevelled binding antagonist of beta catenin 1)
- CYRIB (CYFIP related Rac1 interactor B)
- MYADM (myeloid associated differentiation marker)
- IRGM (immunity related GTPase M)
- ABHD8 (abhydrolase domain containing 8)
- TRIOBP (TRIO and F-actin binding protein)
- DYRK1A (dual specificity tyrosine phosphorylation regulated kinase 1A)
- VILL (villin like)
- TRIM65 (tripartite motif containing 65)
- IFI16 (interferon gamma inducible protein 16)
- KANK4 (KN motif and ankyrin repeat domains 4)
- PARK7 (Parkinsonism associated deglycase)
- OGT (O-linked N-acetylglucosamine (GlcNAc) transferase)
- VPS35 (VPS35 retromer complex component)
- TMOD1 (tropomodulin 1)
- PRKCD (protein kinase C delta)
- DR1 (down-regulator of transcription 1)
- SSH3 (slingshot protein phosphatase 3)
- LMOD2 (leiomodin 2)
- KIF14 (kinesin family member 14)
- GAPDH (glyceraldehyde-3-phosphate dehydrogenase)
- SSH2 (slingshot protein phosphatase 2)
- ANKRD27 (ankyrin repeat domain 27)
- HMGB1 (high mobility group box 1)
- CAPZA1 (capping actin protein of muscle Z-line subunit alpha 1)
- ARHGEF7 (Rho guanine nucleotide exchange factor 7)
- PTGER4 (prostaglandin E receptor 4)
- ADD1 (adducin 1)
- KANK3 (KN motif and ankyrin repeat domains 3)
- ZNFX1 (zinc finger NFX1-type containing 1)
- TMOD3 (tropomodulin 3)
- SCIN (scinderin)
- BCL11A (BCL11 transcription factor A)
- MIR17 (microRNA 17)
- PRRT2 (proline rich transmembrane protein 2)
- ZNF827 (zinc finger protein 827)
- RDX (radixin)
- CAPZB (capping actin protein of muscle Z-line subunit beta)
- KANK2 (KN motif and ankyrin repeat domains 2)
- RPL13A (ribosomal protein L13a)
- TWF2 (twinfilin actin binding protein 2)
- EPS8 (EGFR pathway substrate 8, signaling adaptor)
- SSH1 (slingshot protein phosphatase 1)
- CPTP (ceramide-1-phosphate transfer protein)
- VIL1 (villin 1)
- THRA (thyroid hormone receptor alpha)
- LMOD3 (leiomodin 3)
- ZDHHC12 (zDHHC palmitoyltransferase 12)
- CARD8 (caspase recruitment domain family member 8)
- SOX9 (SRY-box transcription factor 9)
- SLIT2 (slit guidance ligand 2)
- INPP5J (inositol polyphosphate-5-phosphatase J)
- ABHD17A (abhydrolase domain containing 17A, depalmitoylase)
- GSN (gelsolin)
- ADD2 (adducin 2)
- MAPRE1 (microtubule associated protein RP/EB family member 1)
- CSNK1A1 (casein kinase 1 alpha 1)
- CLIP3 (CAP-Gly domain containing linker protein 3)
- TUBB4A (tubulin beta 4A class IVa)
- LMOD1 (leiomodin 1)
- ADD3 (adducin 3)
- KANK1 (KN motif and ankyrin repeat domains 1)
- CAPZA2 (capping actin protein of muscle Z-line subunit alpha 2)
- MT-RNR2 (mitochondrially encoded 16S RNA)
- CAPZA3 (capping actin protein of muscle Z-line subunit alpha 3)
- NLRC3 (NLR family CARD domain containing 3)
- EML2 (EMAP like 2)
- TMOD4 (tropomodulin 4)
- TRIM11 (tripartite motif containing 11)
- TMOD2 (tropomodulin 2)
- HIP1R (huntingtin interacting protein 1 related)
- AVIL (advillin)
- TMSB4X (thymosin beta 4 X-linked)
- CDH5 (cadherin 5)
- SVIL (supervillin)
- TRIM31 (tripartite motif containing 31)
- DRAP1 (DR1 associated protein 1)
- DKK1 (dickkopf Wnt signaling pathway inhibitor 1)
- SNCA (synuclein alpha)
- HSPA8 (heat shock protein family A (Hsp70) member 8)
- FAM120A (family with sequence similarity 120 member A)
- STMN2 (stathmin 2)
- JMJD6 (jumonji domain containing 6, arginine demethylase and lysine hydroxylase)
- TWF1 (twinfilin actin binding protein 1)
- FLII (FLII actin remodeling protein)
